functional abnormality of the inner ear
Homo sapiens, Harmonizome dataset HPO Gene-Disease Associations

An abnormality of the function of the inner ear. (Human Phenotype Ontology, HP_0011389)

Link: http://compbio.charite.de/hpoweb/showterm?id=HP:0011389
Set type: phenotype
Association: gene-phenotype associations by mapping disease genes to disease phenotypes
Measurement: association by data aggregation

Genes (528):
ACVR1, NDUFA2, PEX2, COL11A2, PJVK, EYS, NDUFA11, EFTUD2, TUB, PDE6A, MT-ND4, NDUFAF4, NDUFAF3, CASK, IMPG2, TYR, TPRN, FGFR3, RPGR, JUP, NDUFS2, TOPORS, NDUFS4, MED12, CTLA4,
TACO1, COQ2, PEX11B, OPA1, ERCC2, CACNA1A, MT-CO3, SOX3, VPS13B, PRPF8, PSEN2, CFAP418, SPRY4, TECTA, RET, ACO2, DLX5, PDGFB, PET100, TPK1, IRX5, ATP1A2, ANKH, MGAT2, DHDDS,
NDUFB3, HLA-DPB1, PRPF3, GABRD, PORCN, SERAC1, EYA1, SNAI2, ARID1B, MT-TL1, EPOR, RNASET2, KCNQ1, ATRX, DNMT1, OTOA, ABHD12, RAF1, SLC29A3, ADA2, FGF10, LRAT, PMP22, FAT4, PDE6G,
SLC17A8, MOGS, RP9, OTOGL, TAFAZZIN, CRX, ERCC3, CDK5RAP2, PTPRQ, NDUFS7, FBN1, SLC4A11, OTX2, CHSY1, GJB1, NDUFA12, GATA2, TLR4, EDNRB, ECE1, NEK2, DIABLO, SALL4, PRPH2, RAB23,
SLC19A2, TIMM8A, SH2B3, AAAS, HOXA2, BSND, POU3F4, SNAP29, DES, NOG, FGFR2, MFN2, MAK, SEM1, PIGV, CATSPER2, TRIOBP, HSD17B10, HLA-B, MAN2B1, MT-TS2, MYO1A, KIF7, SOS1, NRTN,
MYH9, SLC52A3, CISD2, MYO6, DMD, MT-TW, PCNT, DIAPH3, COL4A3, TNNI3, MT-CO1, NDUFS8, COQ6, CHCHD10, ERCC8, DUX4, PEX3, GDF5, GJB3, PAX1, PAX2, MT-TH, GPSM2, SGCD, TYMP,
FLRT3, NLRP12, FGF3, NDUFA9, HOXA1, MYH6, RAB40AL, TMPRSS3, ACTG1, FOXRED1, TXNRD2, MT-ND6, MT-TE, CSRP3, ALMS1, PTPN11, DUSP6, KCNA1, RPS6KA3, CDH23, DSG2, FASTKD2, MBTPS2, IL17RD, MAPK1,
MT-ND1, TCAP, BMP4, NEU1, MT-TQ, DHCR7, MYBPC3, HS6ST1, SMPX, KDM6A, FAM161A, PEX14, MT-TK, GDF6, IGF1, TTN, TNFRSF1A, L1CAM, HGF, SCN5A, NDUFA1, TRPV3, SLC52A2, IDH3B, CIB2,
MT-TS1, KIZ, BRAF, THRB, SEMA3A, GJB2, LRP2, RPE65, RBP3, ESPN, COCH, FKBP14, RLBP1, GRHL2, MYO7A, NR2E3, PDZD7, KLHL7, GLYCTK, TRDN, GFER, SLC26A4, COL9A2, USH2A, IDUA,
KRAS, ERCC6, DIAPH1, SUMF1, NDUFV1, JAK2, PRCD, NIPBL, BCS1L, WHRN, HDAC8, KISS1R, ABCC9, CSPP1, HDAC4, PEX1, RGR, FGFR1, TBC1D24, NDUFS1, FSCN2, GTF2IRD1, FHL2, BCAP31, LIMK1,
ACOX1, RHO, TBL2, ADK, RDX, STAT4, CCBE1, RIT1, FOXI1, HESX1, DSPP, CALM1, NDUFA10, SDHA, SOX2, EFNB1, COX10, LAMA4, EPG5, NDUFS3, RP1, YAP1, MPL, PIK3R1, PHOX2B,
SKI, GUCA1B, RP2, KAT6B, NRL, NDP, PRRT2, OTOF, PEX6, CDHR1, COL2A1, GJA1, KCNJ10, PROKR2, COX14, CASQ2, MYPN, EYA4, TNXB, GALE, POMK, DNASE1L3, FBXW4, SNRNP200, LHX3,
UBR1, DMP1, NDUFAF6, PRDM16, FLNA, PROK2, XPNPEP3, OFD1, COA5, CHD7, TULP1, USH1G, PGM3, SIX1, ADCY1, RFC2, ATP6V0A4, FRG1, CLCNKA, TMC1, NDUFAF1, ESRRB, ARL6, MT-TP, CLPP,
SLC7A14, PTDSS1, CRYAB, ACTB, PCDH15, RYR2, NDUFV2, WFS1, CERKL, XPA, NF2, NDUFS6, HOXA11, ROM1, ARL2BP, ACTC1, KCNE1, COL11A1, PCARE, NUBPL, GLI3, THPO, RBM8A, COL3A1, TMPO,
ARHGEF6, GMPPA, MIR96, PEX26, SYNE4, GLA, PRPF4, PROM1, HSD17B4, HARS2, SURF1, GTF2I, SALL1, TRPV4, ZNF469, TP63, GSDME, BTRC, NOD2, PEX12, SPATA7, NDUFAF5, NSMF, AP1S2, FGF8,
HARS1, TTC8, PHYH, ABHD5, CRKL, NRAS, PEX16, LRP4, FKTN, CLRN1, MT-CO2, LDB3, PRPS1, MITF, PNPLA2, PEX7, LRP5, FTO, SOX10, TNNT2, MYO15A, FAM20C, EBP, USH1C, SOST,
TACR3, SPTLC1, CCDC50, COL9A1, IL23R, PLN, NR4A2, FLNB, NAGA, VIPAS39, MARVELD2, PRPF31, SLC26A5, GMPPB, SMCHD1, VPS33B, TPM1, CD151, BCR, TBX22, LARS2, PDE6B, MYH14, PEX5, PRDM5,
ABCA4, MEOX1, KMT2D, ASCL1, NLRP3, RBM20, IL12RB2, FEZF1, KCNAB2, SMC3, MEFV, CNGB1, FOXC1, POLG, AIFM1, CLIP2, GCDH, ZNF513, DCHS1, TFAP2A, CRB1, PEX19, TWIST1, CLCNKB, ADGRV1,
SLC25A4, VHL, PTH1R, MPZ, EDN3, NDUFB9, POLD1, MVK, MT-TF, GDNF, MT-ND5, NEXN, MYD88, PSEN1, BAZ1B, SCN1A, TSPEAR, IL10, RAD21, SUCLA2, CA4, SEMA3E, TET2, COX20, BEST1,
GATA3, ATP6V1B1, PAX3, SEMA4A, PTPN22, SMC1A, ATP1A3, PRTN3, VCL, ACY1, PDK3, FGF17, BEAN1, COL9A3, GUCY2D, C4A, PRPF6, MYH7, SETBP1, COX6B1, GATAD1, BTD, LHFPL5, DOLK, WDR11,
STRC, BAG3, ELN, ACTN2, NDUFAF2, BCOR, MERTK, SBF2, ROBO3, CNGA1, SAG, WNT10B, ALG11, RDH12, ILDR1, COL4A5, TNNC1, PEX10, LMX1B, PEX13, IGBP1, ANOS1, GJC2, A2ML1, DCAF17,
IMPDH1, GJB6, COX15
